# Cluster Headache

Organism: Homo sapiens
Source: DisGeNET, all sources
Class: Disease or Syndrome

Score 0.1 to 0.3 (2):
- CALCA (calcitonin related polypeptide alpha)
- HCRTR2 (hypocretin receptor 2)

Score below 0.1, mostly text-mined (36):
- ADH4 (alcohol dehydrogenase 4 (class II), pi polypeptide)
- S100A12 (S100 calcium binding protein A12)
- HCRT (hypocretin neuropeptide precursor)
- CLOCK (clock circadian regulator)
- ADCYAP1 (adenylate cyclase activating polypeptide 1)
- CACNA1A (calcium voltage-gated channel subunit alpha1 A)
- MME (membrane metalloendopeptidase)
- ADCYAP1R1 (ADCYAP receptor type I)
- GNB3 (G protein subunit beta 3)
- HFE (homeostatic iron regulator)
- HTR1B (5-hydroxytryptamine receptor 1B)
- ICAM1 (intercellular adhesion molecule 1)
- IL2 (interleukin 2)
- LRP2 (LDL receptor related protein 2)
- MTHFR (methylenetetrahydrofolate reductase)
- NOS1 (nitric oxide synthase 1)
- NOS2 (nitric oxide synthase 2)
- NOS3 (nitric oxide synthase 3)
- SERPINA1 (serpin family A member 1)
- PRL (prolactin)
- RBM3 (RNA binding motif protein 3)
- CCL4 (C-C motif chemokine ligand 4)
- SELE (selectin E)
- SLC6A4 (solute carrier family 6 member 4)
- SST (somatostatin)
- VCAM1 (vascular cell adhesion molecule 1)
- VIP (vasoactive intestinal peptide)
- PER3 (period circadian regulator 3)
- NRXN3 (neurexin 3)
- CCL4L2 (C-C motif chemokine ligand 4 like 2)
- TRAF3IP2 (TRAF3 interacting protein 2)
- MCF2L (MCF.2 cell line derived transforming sequence like)
- CD2AP (CD2 associated protein)
- MZB1 (marginal zone B and B1 cell specific protein)
- MTDH (metadherin)
- CCL4L1 (C-C motif chemokine ligand 4 like 1)

UMLS: C0009088
